Odobenus rosmarus divergens: curated Gene Ontology annotations
Source: UniProt-GOA
Evidence codes: ISS sequence or structural similarity

positive regulation of cholesterol efflux (biological process, GO:0010875)
- APOA1 (Apolipoprotein A-I): involved in, ISS

positive regulation of phagocytosis (biological process, GO:0050766)
- APOA2 (Apolipoprotein A-II): involved in, ISS
- APOA1: involved in, ISS

positive regulation of phospholipid efflux (biological process, GO:1902995)
- APOA1: involved in, ISS

protein stabilization (biological process, GO:0050821)
- APOA2: involved in, ISS
- APOA1: involved in, ISS

extracellular region (cellular component, GO:0005576)
- APOA2: located in, ISS
- APOC1 (Apolipoprotein C-I): located in, ISS
- APOA1: located in, ISS

protein homodimerization activity (molecular function, GO:0042803)
- APOA1: enables, ISS
